Phenotype: decreased mesenteric fat pad weight
Species: Mus musculus
Database: Mouse Genome Informatics, Mammalian Phenotype annotations of single-gene genotypes
Description: less than average weight of the encapsulated adipose tissue associated with the mesentery
Identifier: MP:0009299
Synonyms: decreased mesenteric fat depot weight; reduced mesenteric fat depot weight; reduced mesenteric fat pad weight
Parent terms: is a abnormal mesenteric fat pad morphology

Genes whose perturbation gives this phenotype (14):
- Rps6kb1 (ribosomal protein S6 kinase B1): Rps6kb1<tm1Nte>/Rps6kb1<tm1Nte> PMID:28178239
- Sik3 (SIK family kinase 3): Sik3<tm1Htake>/Sik3<tm1Htake> PMID:22662228
- Bub1b (BUB1B, mitotic checkpoint serine/threonine kinase): Bub1b<tm2.1Jvd>/Bub1b<+> PMID:23300461
- Ccdc92 (coiled-coil domain containing 92): Ccdc92<tm1a(KOMP)Mbp>/Ccdc92<tm1a(KOMP)Mbp> PMID:36594018
- Ppard (peroxisome proliferator activator receptor delta): Ppard<tm1.1Rev>/Ppard<tm1.1Rev> PMID:11756685
- Npy6r (neuropeptide Y receptor Y6): Npy6r<tm1Hhzg>/Npy6r<tm1Hhzg> PMID:24411939
- Phf2 (PHD finger protein 2): Phf2<tm1.1Yima>/Phf2<tm1.1Yima> PMID:23274892
- Arv1 (ARV1 homolog, fatty acid homeostasis modulator): Arv1<tm1.2Geno>/Arv1<tm1.2Geno> PMID:29491146
- Cidec (cell death-inducing DFFA-like effector c): Cidec<tm1Pli>/Cidec<tm1Pli> PMID:18682832
- Npffr2 (neuropeptide FF receptor 2): Npffr2<tm1.1Hhzg>/Npffr2<tm1.1Hhzg> PMID:30413707
- Prcp (prolylcarboxypeptidase (angiotensinase C)): Prcp<Gt(KST302)Byg>/Prcp<Gt(KST302)Byg> PMID:19620781
- Rln3 (relaxin 3): Rln3<tm1Lex>/Rln3<tm1Lex> PMID:19416196
- Bscl2 (BSCL2 lipid droplet biogenesis associated, seipin): Bscl2<tm1.2Gliu>/Bscl2<tm1.2Gliu> PMID:21551454; Bscl2<tm1Geno>/Bscl2<tm1Geno> PMID:23680914
- Adig (adipogenin): Adig<tm1.1(KOMP)Vlcg>/Adig<tm1.1(KOMP)Vlcg> PMID:33691105
